Gene set: MAPKAP1
Species: Homo sapiens
Database: Harmonizome dataset Pathway Commons Protein-Protein Interactions
Description: mitogen-activated protein kinase associated protein 1. This gene encodes a protein that is highly similar to the yeast SIN1 protein, a stress-activated protein kinase. Alternatively spliced transcript variants encoding distinct isoforms have been described. Alternate polyadenylation sites as well as alternate 3' UTRs have been identified for transcripts of this gene. [provided by RefSeq, Jul 2008] (NCBI Entrez Gene Database, 79109)
Link: http://www.ncbi.nlm.nih.gov/gene/79109
Set type: interacting protein
Association: protein-protein associations from low-throughput or high-throughput protein-protein interaction data
Measurement: association by data aggregation

Genes (279):
TRRAP, PSMA4, RFC5, PRPF6, MOGS, ACTL6A, SEC61A1, PPT1, GANAB, EHMT2, RPS16, PSME4, COPG1, ARHGEF2, ZNF24, ERCC3, TUBA4A, OTUD4, RPL23, RPS9, CEPT1, YWHAG, HACL2, KPNB1, PSMC1,
PLOD3, ABCB7, SLC25A13, NDUFS3, GTF3C2, UBR2, HSPH1, IGF2BP2, H2BC13, SSR4, IRS4, RFC3, TOP1, IDH3G, PSMB1, IDH3B, HNRNPA0, LMNA, NUCLEOLIN, RANBP2, EFTUD2, KPNA4, MLST8, CLTC, NOP56,
IPO4, MYO5C, PSMA7, ATP5F1C, SUCLG1, TCP1, AKT1S1, DIMT1, IRAK1, SFN, MTOR, PRKDC, WIZ, RNH1, DDX1, SPTLC1, CAD, BCR, ALDH18A1, DYNC1H1, U2SURP, HNRNPUL1, TRMT1L, ECI1, SMC2,
DDX3X, YWHAE, CCT2, PSMA5, TUBA1A, COPG2, CCT6A, MAX, P4HA1, GCN1, RPN1, PRPF31, PSMC2, AKAP8L, CDK1, RFC2, YWHAB, PSMC4, BRCA1, SLC25A1, MMS19, TSC1, LRPPRC, CCN1, PLD1,
HUWE1, SQSTM1, RPS6, SNRNP200, XPO1, ASS1, MARS1, POLE, IGF2BP1, TUBA1B, PTGES2, RICTOR, FANCD2, DNAJB6, PLK1, MAPK8, KRT10, CHTF18, MYC, SHOC2, MCM7, SMARCA5, ABCB1, AKT2, FBXW8,
PSMB5, RPS6KB1, FLNA, NEK9, DNAJA2, XPO5, MSH3, CCT4, PPP6C, ATP5MF, PSMB3, NDUFS2, CCT3, NDUFS1, EIF4EBP1, MRPS34, HDAC2, ARF4, SMARCC1, PSMD3, SQOR, TRIM28, CSE1L, TSC2, TMPO,
IQGAP2, OAT, RPP30, TUBB, CDC42EP1, PSMC3, ZNF121, RPL7, HSPD1, ELP1, MYBBP1A, RPTOR, MYO9A, HADHB, RPS18, CCT5, RNGTT, TUBG1, SARS1, SGK1, AKT1, HASPIN, AKT3, DDX52, MSH2,
RACK1, XRCC6, DHX15, IQGAP3, ATP2A2, PTPN14, PRR5L, CHD4, EIF3I, GCDH, PSMD2, RPS3A, PELO, PRKCA, HIGD1A, PRR5, POLD1, IPO9, RUVBL1, ZNF281, SLIT2, STK38, HSPB1, MSH6, PCBP1,
C1QBP, ALDH1B1, PSMB4, PSMA1, HELLS, ARL1, EEF1G, CDYL, MYO9B, XRCC5, PSMA2, UBC, ATP1A1, DPM1, PLD2, HNRNPF, PSMA3, POLR2A, ETFA, TOP2A, FBL, LONP1, NONO, NUP153, NRF1,
FBXW7, PSMC6, PPP1CA, SLC25A12, XPOT, PSMD4, UBE3C, WDR77, RPN2, POLR2B, DHRS7, RPL26, YWHAQ, RBM10, ACOT8, EIF4ENIF1, PRMT5, GTF3C4, KPNA2, RUVBL2, AASS, RPL13, EP400, NDUFA8, EIF3E,
SLC25A11, GTF3C1, GTF3C3, MRPS22, CCT8, HSPA1B, NDUFA5, IPO13, SKP1, DHX36, IDH3A, XRN1, NUP133, AKAP8, HDAC1, DDX20, TTC27, RAF1, SMC4, RPL23A, EIF4A1, HNRNPK, IPO7, TIA1, GTF2I,
DDB1, DNAJA3, TUBGCP2, PINK1
